Gene set: TG(20:4(8Z,11Z,14Z,17Z)/18:4(6Z,9Z,12Z,15Z)/22:5(7Z,10Z,13Z,16Z,19Z))
Species: Homo sapiens
Database: Harmonizome dataset HMDB Metabolites of Enzymes
Link: http://www.hmdb.ca/metabolites/HMDB55658
Set type: metabolite
Association: protein-metabolite associations by manual literature curation
Measurement: association by literature curation

Genes (34):
APOA1, APOA4, APOA5, APOB, APOC3, APOE, CD36, CEL, CES1, CETP, CPT1A, CPT1B, CPT2, DGAT1, DGAT2, LIPA, LIPC, LIPE, LIPF, LIPG, LPL, MGLL, MOGAT1, MOGAT2, MOGAT3,
MTTP, P4HB, PLB1, PNLIP, PNLIPRP1, PNLIPRP2, PNPLA3, PNPLA4, SLC27A1
